# GO0010560 positive regulation of glycoprotein biosynthetic process

Organism: Homo sapiens
Source: miEAA, miRWalk GO mature

microRNAs (24):
hsa-miR-615-3p, hsa-miR-200b-3p, hsa-miR-25-3p, hsa-miR-181d-5p, hsa-miR-194-5p, hsa-miR-23b-3p, hsa-miR-30a-3p, hsa-miR-9-5p, hsa-miR-429, hsa-miR-92a-3p, hsa-miR-26b-5p, hsa-miR-200c-3p, hsa-miR-181b-5p, hsa-miR-149-5p, hsa-miR-150-5p, hsa-miR-30c-5p, hsa-miR-140-5p, hsa-miR-130b-5p, hsa-let-7b-5p, hsa-miR-193b-3p, hsa-miR-148b-3p, hsa-miR-335-5p, hsa-miR-374a-5p, hsa-miR-182-5p
